# LINC01831

Organism: Homo sapiens
Source: Enrichr library lncHUB lncRNA Co-Expression
Set type: genes whose expression correlates most with the named gene across public RNA-seq samples
Resource: https://amp.pharm.mssm.edu/lnchub/

Genes (100):
- SLC27A5 (solute carrier family 27 member 5)
- HPR (haptoglobin-related protein)
- OXER1 (oxoeicosanoid receptor 1)
- SLC38A3 (solute carrier family 38 member 3)
- KLKB1 (kallikrein B1)
- ORM2 (orosomucoid 2)
- PXMP2 (peroxisomal membrane protein 2)
- ABCG5 (ATP binding cassette subfamily G member 5)
- SLC38A4 (solute carrier family 38 member 4)
- APOC1 (apolipoprotein C1)
- ARG1 (arginase 1)
- F12 (coagulation factor XII)
- PON1 (paraoxonase 1)
- AMBP (alpha-1-microglobulin/bikunin precursor)
- SLC25A20 (solute carrier family 25 member 20)
- APOA5 (apolipoprotein A5)
- GYS2 (glycogen synthase 2)
- ADH1A (alcohol dehydrogenase 1A (class I), alpha polypeptide)
- SERPINA11 (serpin family A member 11)
- F7 (coagulation factor VII)
- CPB2 (carboxypeptidase B2)
- SLC22A7 (solute carrier family 22 member 7)
- ANGPTL3 (angiopoietin like 3)
- PIPOX (pipecolic acid and sarcosine oxidase)
- SPRYD4 (SPRY domain containing 4)
- ACOT12 (acyl-CoA thioesterase 12)
- HAO1 (hydroxyacid oxidase 1)
- SERPINA10 (serpin family A member 10)
- MTHFS (methenyltetrahydrofolate synthetase)
- PGLYRP2 (peptidoglycan recognition protein 2)
- SERPINA4 (serpin family A member 4)
- FTCD (formimidoyltransferase cyclodeaminase)
- APOC3 (apolipoprotein C3)
- AGXT (alanine--glyoxylate aminotransferase)
- F2 (coagulation factor II, thrombin)
- SLC25A47 (solute carrier family 25 member 47)
- DAO (D-amino acid oxidase)
- SLCO1B1 (solute carrier organic anion transporter family member 1B1)
- HPX (hemopexin)
- UROC1 (urocanate hydratase 1)
- ALB (albumin)
- PROC (protein C, inactivator of coagulation factors Va and VIIIa)
- ASGR1 (asialoglycoprotein receptor 1)
- CYP4F2 (cytochrome P450 family 4 subfamily F member 2)
- CPN2 (carboxypeptidase N subunit 2)
- C8A (complement C8 alpha chain)
- CYP8B1 (cytochrome P450 family 8 subfamily B member 1)
- ANG (angiogenin)
- CFHR2 (complement factor H related 2)
- GLYCTK (glycerate kinase)
- F11 (coagulation factor XI)
- GLTPD2 (glycolipid transfer protein domain containing 2)
- GBP7 (guanylate binding protein 7)
- PLGLB1 (plasminogen like B1)
- APCS (amyloid P component, serum)
- C8G (complement C8 gamma chain)
- RDH16 (retinol dehydrogenase 16)
- SLC22A10 (solute carrier family 22 member 10 (gene/pseudogene))
- C8B (complement C8 beta chain)
- SAA4 (serum amyloid A4, constitutive)
- SMLR1 (small leucine rich protein 1)
- A1BG (alpha-1-B glycoprotein)
- CYP2C8 (cytochrome P450 family 2 subfamily C member 8)
- SLC10A1 (solute carrier family 10 member 1)
- TFR2 (transferrin receptor 2)
- PROZ (protein Z, vitamin K dependent plasma glycoprotein)
- MAT1A (methionine adenosyltransferase 1A)
- TTC36 (tetratricopeptide repeat domain 36)
- ST20-MTHFS (ST20-MTHFS readthrough)
- KDM8 (lysine demethylase 8 (putative))
- HSD17B13 (hydroxysteroid 17-beta dehydrogenase 13)
- ASPDH (aspartate dehydrogenase domain containing)
- FETUB (fetuin B)
- SPP2 (secreted phosphoprotein 2)
- ABCG8 (ATP binding cassette subfamily G member 8)
- MST1 (macrophage stimulating 1)
- APOH (apolipoprotein H)
- MASP2 (MBL associated serine protease 2)
- IL27 (interleukin 27)
- GCKR (glucokinase regulator)
- SERPINF2 (serpin family F member 2)
- AMDHD1 (amidohydrolase domain containing 1)
- LEAP2 (liver enriched antimicrobial peptide 2)
- F9 (coagulation factor IX)
- APOF (apolipoprotein F)
- RBP4 (retinol binding protein 4)
- UPB1 (beta-ureidopropionase 1)
- ITIH4 (inter-alpha-trypsin inhibitor heavy chain 4)
- HP (haptoglobin)
- ASGR2 (asialoglycoprotein receptor 2)
- ITIH1 (inter-alpha-trypsin inhibitor heavy chain 1)
- HAAO (3-hydroxyanthranilate 3,4-dioxygenase)
- PLGLB2 (plasminogen like B2)
- SLC22A1 (solute carrier family 22 member 1)
- CA5A (carbonic anhydrase 5A)
- AFM (afamin)
- CFHR1 (complement factor H related 1)
- HSD17B6 (hydroxysteroid 17-beta dehydrogenase 6)
- LPA (lipoprotein(a))
- SARDH (sarcosine dehydrogenase)
